Organism: Mus musculus
Source: Enrichr library Allen Brain Atlas
Set type: genes expressed above or below the brain average in a brain structure
Resource: http://www.brain-map.org/

Up-regulated or higher (301):
Elof1, Zfp42, Insl5, C1qtnf6, Acvrl1, Hsd3b1, Grxcr2, Prpf3, Alkbh3, Ripk3, Slc25a34, Adam28, Or6s1, Nipsnap3a, Smarca4, Lcn2, Lox, Slc6a18, C2ORF73, Vsig4, Cpsf4l, Gjd4, Cd53, Klhl10, Izumo1r,
Cybb, Mlc1, Peg10, Lig1, Postn, Mbd3l1, Tmem168, Sass6, Vkorc1, Grtp1, Nfkbid, Lenep, Asb4, Nufip2, F9, Map3k11, Scara5, Rpp40, Adam30, Cd300ld, Sod3, Ar, Tmem161b, Hesx1, Ssh1,
Nipal4, Il27ra, Lman1l, Irf2, Tcerg1l, Cyp26a1, Per2, Derl3, Ell3, Liph, Nhej1, Ugt3a1, Vamp5, Armcx3, Ebf4, Tpo, Tmem217, Rlbp1, Rnf139, Aif1, Hsd3b7, Entpd1, Tgm6, Col23a1, Cfb,
Cisd2, Castor1, Zpbp, Ahsg, Cnot6l, Gal, Ddo, Scamp4, Appbp2, Rnf213, Fcer1g, S1pr3, Frem2, Slc67a1, Tex22, Slc6a16, Acot8, Igbp1, Adamts18, Rin2, Ttll4, Avp, Ecel1, Alx3, Cst5,
Cd79a, Prkd3, Tmprss11d, Ctsk, Plin5, Prps1l1, S100a4, Ccdc15, Arrdc2, Fhad1, Vps11, Rnf183, Kti12, Foxl1, Muc13, Cnn2, Hand1, Bach2, Hao2, Arg1, Tbc1d10c, Tlr9, Zbtb5, Cdk2ap2, HIST1H2BI,
Ngb, ZNF267, C17ORF58, Odf2l, Rpl3l, Mettl1, F10, Oxt, Reg3g, Ankrd34a, Chd1l, Ngfr, Pi4k2b, Trat1, Thsd1, ZNF688, Psapl1, Hmgb4, Cyp1a1, Kprp, Shroom1, Col4a3, Gnai3, Nuf2, Slc25a24,
Il17b, SERPINA1, Fbxo32, Rgl2, Plac1, Pcdh8, Ppwd1, Taar6, Actrt2, Cpa1, Prpsap1, Tjp3, Tmem121, Arl6, Trh, Aaas, Klf4, C14ORF180, Dcp1b, Pkig, Spmap2, Crabp2, Catsperb, Sdc4, Pfdn4,
Fermt1, Nrg4, Heatr6, Sell, Pbx1, Cyb561d1, Gja5, Chrnb1, Gc, Ano2, Top3a, Zbp1, Mrgpre, G6pc1, Fam98b, Vps37c, Klrb1, Entpd8, Tap2, Pcdha2, Ntrk1, Rbbp6, Vma22, Vav1, Ing5,
Accs, Ifit1bl2, Abcb7, Duoxa1, Ttc24, Tcirg1, Magt1, Lrrc10, Art1, Slc14a2, Fgf23, Rin3, Dcstamp, Idh1, Sycn, Krt14, C15ORF27, Hoxa7, Sigirr, Sft2d2, Pold1, Mypn, Tom1, Mob3b, Gtf2h2,
Nlrx1, Inhbe, Jmjd8, Ldb2, Spink1, Clec11a, Klhl21, Tmem190, Mpo, Gpc3, Polq, P2rx3, Gnat2, Ubxn2a, Abcb10, Adam29, Panx3, Vwa5a, Cpxm1, Foxd4, Mesd, Gnpda2, Hoxa10, Rhbdd2, Pla2g3,
Dctd, Krcc1, Cabyr, Uba1, Nr2f2, Ccdc18, C2ORF61, N4bp2l1, Prss57, Sema3c, Nupr1, Ccdc122, Prg3, Fcrla, Lap3, Ankrd2, Cebpe, Klk10, Or1q1, Chtf18, Colec11, Plcb3, Haus4, Fxyd4, Cnn1,
Clcc1, Tbc1d16, Mttp, Scn7a, Vrk2, Tcf21, Rtl3, Fam53a, Vsig2, Cyp24a1, Nek5, Pla2g4b, Tmem176a, Pgr, Cav3, Nts, Slc27a5, Fgf3, C11ORF85, Bub1, Epyc, Pacrgl, C2ORF57, Fbxo2, Rspo1,
Pde6c

Down-regulated or lower (300):
Ift88, Shmt2, Plekhh2, Pthlh, Nfx1, Pusl1, Tmc2, Sv2b, Bhlhe23, Eaf1, Irag2, Nat2, Pgk1, Zfp638, Tkfc, Tbc1d12, Snapc3, Kcnq2, Kcnj11, Ncapd3, Arl6ip4, Mthfd2l, Eml4, C12ORF5, Ppfibp2,
Sgsm3, Ddx10, Tnnt2, Ppp4r1, Acbd5, Eif2b3, Rlim, Kpna2, Ccdc91, Snf8, Tas2r131, Actg2, Ehmt2, Stc2, Elovl7, Cyp2r1, Ncbp2, ZNF469, Tfec, Slc72a1, Cul9, Zbtb44, Wdtc1, Cbl, Laptm5,
Igf1r, Ints1, Atp2c1, Tsnaxip1, Ccdc66, Tmem8b, Kif1c, Or51i1, Crtc1, Tbl1xr1, Lmnb1, Zbtb17, Uspl1, Mrpl3, Agxt2, Btbd2, Atg9a, Btbd1, Pitrm1, Tubal3, Dnaaf10, Rbm3, Togaram1, Pwwp3b, Rwdd1,
Ccdc7a, Otop1, Pcdhb6, Add3, C11ORF95, Polr3a, Ankle2, Prrt3, Arl8b, ZNF266, OR3A3, Ube2g1, Trappc3, Cadm3, C2cd3, L3mbtl4, Slc45a2, Ap1g2, Agps, Fam131b, Ugt1a6a, Eny2, Metap1, Tmem63b, Or51f2,
Apobec2, Inpp5a, Slc38a12, Nrk, Plpp4, Hecw1, Aoc2, Unc5cl, Ddhd2, Lig4, Mrrf, Cip2a, Kif20a, Pan2, Eef1akmt1, Ube4b, Cryba4, Ubac1, Krt77, Samm50, Tstd1, Shisa4, Tpi1, Paqr9, Eno1,
Slc45a1, Slc10a6, Ifna4, Stbd1, Ferd3l, Nsmce2, Rapgef5, Nmrk2, Pcdhac1, Nuak2, Pbk, Patj, Lmod2, Usp39, Arhgef37, Fam151b, Fbrsl1, Tcf19, Parg, Hnrnpa2b1, Gspt1, Cby3, Preb, Nom1, Myo7a,
Psmc1, Pck1, Ifnb1, Tomm22, Dapk3, Pole4, Spg11, C1ORF111, Pask, Ncoa1, Cmas, Cwf19l2, Mark1, Med4, Rnf5, Slc16a6, Rpa1, ZNF559-ZNF177, Nck1, Cript, Pygo2, Plpbp, Cadm4, Pdrg1, Lrrc47,
Dis3l, Cenpw, Elp4, Polg, Mphosph9, Rrm2, Mrpl13, Ncapd2, Ptprb, Sephs1, Nsun6, Rpgrip1, Ccno, C15ORF59, Star, Polr1b, Ttc19, C11ORF87, Slc75a1, Rtf1, Herc2, Wwp1, Vps13a, Cfap184, Kcnj3,
Fubp1, Timm8a1, St3gal6, KIAA1377, Zmat3, EIF2S3, Tlk2, Taf2, Stk25, Atp6v1e2, Ipmk, Atg3, Dcaf6, Atp6v1g2, Adam18, Ccdc87, Cltc, Mtrex, Scrt2, Exog, Pde7a, CYP4A11, Tpx2, Rapgef2, C4ORF19,
Kpna1, Nars1, Tg, Pou4f1, Gcn1, Dhx29, Zfp93, Farp1, Eif4b, Zdhhc24, Dnajc15, Plxdc1, Hmbox1, Plxnb3, KIAA0586, Polr2f, Wdr75, Heatr5a, Gna12, Chst9, Gdpd5, Tspan12, Trim59, Opa1, Lrrfip1,
Cd164l2, Glrx5, Cep72, Kdm4c, Cdk16, Cramp1, Tff1, Cpeb3, Slc34a3, Sgo1, Dexi, Zfp629, Ly6g5b, Higd2a, Lgsn, Acox3, Prcp, Ufd1, Mdh1b, Prkaa2, Haus5, Prdm2, Atpaf1, Arl5a, Ttll7,
C8ORF34, Sstr5, Cgn, Ano7, Kctd3, CCT8L2, Ptpn14, Setd7, Hs6st1, Hdac9, Gtf2h5, Fam107b, Cnnm4, Rbm22, Appl1, Usp5, Gpr12, C6ORF106, Eif1ax, Mrpl45, Them4, Rcbtb1, Atg4b, Krt18, Gna14

Gene list: Anteroventral preoptic nucleus
